Delayed Hypersensitivity
Rattus norvegicus, Rat Genome Database disease ontology annotations

An increased reactivity to specific antigens mediated not by antibodies but by cells.

Identifier: DOID:9002605
Synonyms: Delayed Hypersensitivities; Tuberculin-Type Hypersensitivities; Tuberculin Type Hypersensitivity; Type IV Hypersensitivities; Type IV Hypersensitivity
Parent terms: is a allergic disease
Child terms with annotated genes: Fanconi-like syndrome (2); allergic contact dermatitis (203)
Evidence codes: IDA direct assay; IEP expression pattern; IMP mutant phenotype; ISO sequence orthology

Genes annotated directly (16):
- Alb (albumin): ISO from CTD PMID:19376187
- Anxa1 (annexin A1): ISO PMID:23267026
- Ccl2 (C-C motif chemokine ligand 2): IEP PMID:8774140
- Ccr1 (C-C motif chemokine receptor 1): ISO PMID:16493073
- Cd40 (CD40 molecule): ISO PMID:15210767
- Ctss (cathepsin S): ISO PMID:16631730
- Cxcr3 (C-X-C motif chemokine receptor 3): IMP PMID:15884054
- Fgf2 (fibroblast growth factor 2): ISO PMID:16507899
- Gata3 (GATA binding protein 3): IEP PMID:16336837
- Icam1 (intercellular adhesion molecule 1): ISO PMID:8093459
- Ifng (interferon gamma): ISO PMID:3139020
- Il13 (interleukin 13): treatment, ISO PMID:19951958
- Il17a (interleukin 17A): IMP PMID:19373578
- RT1-A1 (RT1 class Ia, locus A1): IDA PMID:10857851
- RT1-Ba (RT1 class II, locus Ba): IDA PMID:9834080
- RT1-Bb (RT1 class II, locus Bb): IDA PMID:9834080

Further genes annotated to more specific terms (199):
Abca6, Actl9, Adam17, Ahr, Aicda, Apoe, Armc9, Artn, Asrgl1, Atp1a2, Bcl2, Bdnf, Bmp6, C3, Cacna1d, Calcrl, Card11, Casp8, Ccdc39, Ccdc80, Ccl11, Ccl17, Ccl19, Ccl20, Ccl22,
Ccl24, Ccl26, Ccl27, Ccl5, Ccr2, Ccr3, Ccr5, Cd36, Cd3d, Cdk13, Cdsn, Cic, Cidec, Cish, Cldn1, Cldn23, Cma1, Cntn3, Col6a5, Crem, Ctla4, Ctsc, Ctse, Cul4b, Cx3cl1,
Cx3cr1, Cxcl10, Cxcl2, Cyp1a1, Cyp4f39, Dnah11, Dock8, Emb, Emsy, Ep300, Ets2, F13a1, F2, Fas, Fcgr2a, Fgl2, Flg, Flt1, Fyb1, Gabbr1, Glb1, Grk2, Gstm1, Gstp1, Gstt1,
Havcr1, Hnmt, Hsd11b1, Hydin, Ifi30, Ifnl3, Igsf6, Il10, Il13ra1, Il13ra2, Il17f, Il18, Il18bp, Il1a, Il1b, Il2, Il21r, Il23a, Il25, Il2ra, Il31, Il33, Il4, Il4r, Il5,
Il6, Ipcef1, Itgam, Jam2, Jam3, Kcnj11, Kdr, Kmo, Lrba, Mapk8, Mbl2, Mc1r, Meox1, Mir155, Mir21, Mki67, Mmp3, Mmp9, Mrc1, Ms4a2, Mxd1, Naa15, Nampt, Nat1, Nat2,
Ncf4, Nfe2l2, Nfkbia, Nfkbiz, Ngf, Ngfr, Ninj1, Nlrc4, Nod1, Npsr1, Ntrk1, Numa1, Ogg1, Osmr, Ovol1, Pcdh1, Pdcd10, Phf11, Phlda1, Pim1, Plat, Plcb1, Pmm2, Pole, Ppara,
Ppia, Prdx4, Pstpip1, Qpct, Rab32, Relb, Rgs1, Rnase3, S100a8, Sat1, Sele, Selp, Setx, Sharpin, Shoc2, Slc11a1, Slc2a3, Slc6a1, Slc7a5, Slx1b, Slx4, Socs1, Socs2, Spink5, Spp1,
St6gal1, Stac, Stat6, Tap2, Tgfb1, Timd4, Tlr2, Tlr4, Tlr7, Tlr8, Tmem79, Tmsb10, Tnf, Tnfaip6, Tnfrsf13b, Traf3ip2, Trio, Trpv3, Tslp, Upp1, Vdr, Vegfa, Vnn1, Wasl
